Organism: Mus musculus
Source: miEAA, GO Annotations indirect mature

microRNAs (1):
mmu-miR-425-5p

microRNA set: ADP metabolic process (GO:0046031)
